Organism: Homo sapiens
Source: miEAA, HMDD precursor

microRNAs (12):
hsa-mir-103a-1, hsa-mir-132, hsa-mir-134, hsa-mir-137, hsa-mir-15b, hsa-mir-206, hsa-mir-218-1, hsa-mir-34a, hsa-mir-449a, hsa-mir-652, hsa-mir-708, hsa-mir-9-3

microRNA set: Bipolar Disorder
